UBQLN4 (Homo sapiens): relations recorded in MSigDB transcription factor motif sets

UBQLN4 has its expression controlled by TAL1; TCF3; TCF4; TFDP1.